Organism: Homo sapiens
Source: Harmonizome dataset HMDB Metabolites of Enzymes
Set type: metabolite
Association: protein-metabolite associations by manual literature curation
Measurement: association by literature curation

Genes (34):
MOGAT2, LPL, MOGAT1, APOA4, PLB1, CPT1B, CPT1A, SLC27A1, CPT2, LIPF, CETP, P4HB, DGAT1, LIPA, LIPC, APOE, MOGAT3, CES1, PNLIPRP1, PNPLA3, PNLIPRP2, CEL, MGLL, LIPG, PNPLA4,
APOA5, DGAT2, CD36, APOC3, LIPE, PNLIP, MTTP, APOB, APOA1

Gene list: TG(18:0/22:5(7Z,10Z,13Z,16Z,19Z)/22:5(7Z,10Z,13Z,16Z,19Z))
Link: http://www.hmdb.ca/metabolites/HMDB45421
